plasma cell differentiation
Rattus norvegicus, Gene Ontology annotations

The process in which a B cell acquires the specialized features of a plasma cell. A plasma cell is a lymphocyte which develops from a B cell and produces high amounts of antibody.

Identifier: GO:0002317
Parent terms: is a mature B cell differentiation involved in immune response
Aspect: biological process
Evidence codes: IEA electronic annotation; ISO sequence orthology

Genes annotated directly (4):
- Enpp1 (ectonucleotide pyrophosphatase/phosphodiesterase 1): involved in, ISO
- Jmjd1c (jumonji domain containing 1C): involved in, ISO
- Nfkbiz (NFKB inhibitor zeta): involved in, IEA; ISO
- Stat3 (signal transducer and activator of transcription 3): involved in, ISO

Genes annotated directly: acts upstream of or within, ISO (5):
Lgals1 Lgals8 Cmtm7 Nkx2-3 Itm2a
